Organism: Homo sapiens
Source: Enrichr library CCLE Proteomics 2020
Set type: proteins with high abundance in a cell line or tissue by mass spectrometry
Resource: https://portals.broadinstitute.org/ccle

Genes (361):
BGN, COL6A1, CDKAL1, PEX16, PDGFRB, ABCB6, RUSC1, OGG1, GLG1, MCM9, CELSR1, SMARCA1, WHR1, TLR7, MTF1, SNRNP48, POFUT1, UBE2J2, PDF, EMILIN1, TYMS, LLGL1, EXOSC9, SRPRA, C1D,
USP22, CSTF2, MCAM, URGCP, ATL1, SLC14A1, AKAP10, VCAM1, HIF1A, TUSC2, SERPINB7, G6PD, PIGW, MSH3, MIDN, DMWD, ZNF548, DAPK3, SEC11A, ZNF385B, SLC9A6, FTL, COL5A2, TNS3, CDH10,
FBLIM1, HEMGN, EVI2B, ZCCHC14, S100A2, EIF3K, P2RX7, SLC35E1, COL9A2, EP400P1, CYP4F12, CA9, BLTP1, CDC42EP1, PAPPA2, PRXL2C, COX15, WNT5A, CYP1B1, HIF1AN, ENDOV, COXFA4L2, TMEM33, SDC1, ZNF383,
STRA13, MAGEB4, PGRMC1, LCOR, RRP8, EREG, PCDH7, ZDHHC4, TMTC3, XPO6, ZGRF1, HAPSTR1, RBM20, OBSL1, L1CAM, PPP4R3B, GNB2, TGIF2LX, MKLN1, PAGE2B, ADNP2, LRFN4, IRX2, DROSHA, RNASEH1,
ZNF451, ABTB1, CHD9, BHLHE40, TTC21A, ATXN7, SLC16A2, TMX1, BET1L, PROCR, DNAH5, EXOSC2, UBA52, SPANXA1, WWP2, SRPRB, ZC3HAV1, EPN2, SPOPL, NECTIN3, DALRD3, COPS7A, ZNF592, EXOSC7, BTBD1,
ALDOC, ORAI1, MTX3, TEDC2, TMEM231, KITLG, ELOA, ZFP36, VMA21, MICAL2, ANKRD50, MKS1, CTDNEP1, UTP14C, KARS1, ZNF430, MBLAC1, HEATR6, SCAP, PALLD, MAB21L1, SPECC1, MYLK, HPS6, MARVELD1,
AMOTL1, C2CD2, COL6A3, ZFP1, TXNIP, NAA11, PVR, TYRO3, COL6A2, SLITRK6, XYLT2, MYO19, CSF1, ELFN2, F3, KMT2A, SLC1A5, CCDC85B, N4BP2L1, OSMR, NCKIPSD, KMT2B, POLE, GTF3C3, EIF3F,
CYP4F11, IL13RA1, DDX50, PRSS23, USP35, ZSCAN31, AGPAT1, MTCP1, MEA1, EXOSC4, PCDHB5, ZFHX4, BCAR1, SIX2, RNF24, RBPJ, DSCC1, WNK3, EED, TBC1D10B, EXOSC1, PCDHB11, LRRC75A, RTL8C, CEP164,
PPP4C, CENPS, GNA12, PRKAR2A, DDO, DCAF1, WDR62, PEG3, STUB1, MYPN, ODAD2, TRIP6, TASOR, SERPINH1, PDLIM3, PPP1R26, SPRTN, CACUL1, PPP1R9B, RHOT2, HAGHL, SLC41A3, PDE5A, TSPY10, GPT2,
GGT6, PICK1, MOGS, SAGE1, YPEL5, ZYG11B, MINPP1, TGFB2, SCD, SSH1, TRIM27, TYW1, ATF4, EVA1B, WT1, ADAT1, PTGS2, BMP4, SLC7A11, TOR1B, SLC2A4RG, E2F7, PCGF6, REV3L, CREBZF,
SOBP, CHTF18, CETN3, OGFOD1, MEN1, B9D2, IMPDH2, ERLIN1, CD44, SNX19, LPIN2, FOSB, P3H3, GANAB, TAF6L, SLC25A36, AMFR, SLC1A6, SLC38A9, MGA, PCDHB13, DDX41, SACK1E, FAM234A, TESK2,
PRIMPOL, VASN, MTMR1, NAALADL2, SHCBP1, FAT4, TMUB2, EHD2, AKAP11, MPDZ, CARD16, ANKRD36, ABCB11, CNRIP1, SH3BP2, HDIP1, EP300, ANTKMT, FLOT2, MANBAL, BTBD8, SUPT7L, RHOBTB3, CDH11, TRIM11,
POLE2, CEBPD, OLR1, TMUB1, REXO1, SNX13, GARRE1, JDP2, SPART, EXOSC5, KCNH1, PEX3, ROMO1, TMEM223, TMEM214, MAP9, ZBTB47, SLC71A1, S100A3, NDRG4, RMND5B, LURAP1L, PCDH18, PDCD2L, PRMT2,
FBXO38, VCY, FRA10AC1, DKK3, CYGB, SIAH1, NKTR, ELOVL5, SCHIP1, MAP3K9, IRAK1, PSME4, ABHD14A, KIF4B, NUMBL, SNRNP35, MMP3, C19orf47, BNIP3, TBXAS1, DPF1, CFTR, RDH14, PCNT, PCDHGB7,
HFE, DCBLD1, FAM241B, DEPDC1B, ZNF709, DNHD1, RWDD3, PPME1, LRCH2, ZNF277, GLT8D1

Gene list: LN18 CENTRAL NERVOUS SYSTEM TenPx30
